Organism: Bos taurus
Source: Gene Ontology annotations
Aspect: cellular component
Evidence codes: IBA biological aspect of ancestor; IEA electronic annotation; ISS sequence or structural similarity; TAS traceable author statement

Genes annotated directly (9):
- ADAM10 (ADAM metallopeptidase domain 10): located in, ISS; IEA
- AP1G2 (adaptor related protein complex 1 subunit gamma 2): located in, IEA
- APP (amyloid beta precursor protein): located in, IEA; ISS
- CLINT1 (clathrin interactor 1): located in, TAS PMID:12429846
- LRRK2 (leucine rich repeat kinase 2): located in, IEA
- MAP6 (microtubule associated protein 6): is active in, IBA
- MAP6D1 (MAP6 domain containing 1): is active in, IBA | located in, IEA
- STK16 (serine/threonine kinase 16): part of, IEA
- STK26 (serine/threonine kinase 26): located in, IEA

Further genes annotated to more specific terms (54):
- AP1G1 (adaptor related protein complex 1 subunit gamma 1)
- AP1M1 (adaptor related protein complex 1 subunit mu 1)
- AP1M2 (adaptor related protein complex 1 subunit mu 2)
- AP1S1 (adaptor related protein complex 1 subunit sigma 1)
- AP1S2 (adaptor related protein complex 1 subunit sigma 2)
- AP1S3 (adaptor related protein complex 1 subunit sigma 3)
- AP2B1 (adaptor related protein complex 2 subunit beta 1)
- AP4B1 (adaptor related protein complex 4 subunit beta 1)
- ARCN1 (archain 1)
- ATP7A (ATPase copper transporting alpha)
- CIDEB (cell death inducing DFFA like effector b)
- CLBA1 (clathrin binding box of aftiphilin containing 1)
- CLRN1 (clarin 1)
- CLTA (clathrin light chain A)
- CLTB (clathrin light chain B)
- CLTC (clathrin heavy chain)
- COPA (COPI coat complex subunit alpha)
- COPB1 (COPI coat complex subunit beta 1)
- COPB2 (COPI coat complex subunit beta 2)
- COPE (COPI coat complex subunit epsilon)
- COPG1 (COPI coat complex subunit gamma 1)
- COPG2 (COPI coat complex subunit gamma 2)
- COPZ1 (COPI coat complex subunit zeta 1)
- COPZ2 (COPI coat complex subunit zeta 2)
- DIPK2A (divergent protein kinase domain 2A)
- E1B705
- F6RJ01
- GOPC (golgi associated PDZ and coiled-coil motif containing)
- GPHR (G protein-coupled receptor 89A)
- IGF2R (insulin like growth factor 2 receptor)
- ITM2B (integral membrane protein 2B)
- KDELR1 (KDEL endoplasmic reticulum protein retention receptor 1)
- KDELR2 (KDEL endoplasmic reticulum protein retention receptor 2)
- KDELR3 (KDEL endoplasmic reticulum protein retention receptor 3)
- LOC614882 (coiled-coil domain-containing protein 115)
- PACS1 (phosphofurin acidic cluster sorting protein 1)
- PACSIN1 (protein kinase C and casein kinase substrate in neurons 1)
- PI4KA (phosphatidylinositol 4-kinase alpha)
- RAB13 (RAB13, member RAS oncogene family)
- RAB8A (RAB8A, member RAS oncogene family)
- RAB8B (RAB8B, member RAS oncogene family)
- SCYL1 (SCY1 like pseudokinase 1)
- SLC18A3 (solute carrier family 18 member A3)
- SLC2A4 (solute carrier family 2 member 4)
- SMN2 (survival of motor neuron 2, centromeric)
- SPG21 (SPG21 abhydrolase domain containing, maspardin)
- SPPL2B (signal peptide peptidase like 2B)
- SPPL3 (signal peptide peptidase like 3)
- SYNRG (synergin gamma)
- TMED10 (transmembrane p24 trafficking protein 10)
- TMED3 (transmembrane p24 trafficking protein 3)
- VMA22 (vacuolar ATPase assembly factor VMA22)
- ZDHHC13 (zinc finger DHHC-type palmitoyltransferase 13)
- ZDHHC17 (zinc finger DHHC-type palmitoyltransferase 17)

GO term: Golgi-associated vesicle
Any vesicle associated with the Golgi complex and involved in mediating transport within the Golgi or between the Golgi and other parts of the cell.
Identifier: GO:0005798
Parent terms: is a cytoplasmic vesicle
Child terms with annotated genes: COPI-coated vesicle (22); trans-Golgi network transport vesicle (27); Golgi-associated vesicle membrane (38)
